Organism: Candida albicans SC5314
Source: Candida Genome Database phenotype annotations

Genes whose perturbation gives this phenotype (1):
- GSC1 (1,3-beta-glucan synthase): unspecified, heterozygous diploid, classical genetics, CAI4R1 is heterozygous for an unspecified mutant allele PMID:8757860

Phenotype: resistance to chemicals: increased (dihydropapulacandin)
Parent terms: is a resistance to chemicals: increased
